Transcription factor: CUX1 (cut like homeobox 1)
Species: Homo sapiens
Database: ChEA3 tissue library, lymphatic
Content: genes co-expressed with the factor in samples of this tissue

Co-expressed genes (300):
GSE1, MAP1A, MTA3, TCF12, TFDP2, MED13L, GAL3ST4, TRBV8-1, RAG2, CALN1, TRAV32, NOTCH3, RP11-31H5.1, AB019438.66, ARL5C, PITPNM2, PTP4A2, HDAC4, UGT3A2, TRBV5-7, ELOVL4, MTCO2P1, SCAI, GSK3B, CD1E,
SATB1, LDLRAD4, IGF1R, CD1A, DNTT, TSHR, E2F2, CHRNA3, TENM1, RPL35AP18, H2BC7, ACVR2B, IGHVIII-25-1, PLCL1, BCL11B, CD1B, PAXIP1, IGHVIII-13-1, EDEM1, RP11-111F5.1, NLGN4X, ARPP21, RAG1, PXYLP1, H2AC20,
OR10X1, TRAV37, TRBV4-3, MOB1B, CCR9, CTB-14A14.2, IGHVII-40-1, TRAJ51, EEPD1, KREMEN1, TRBV26, SLC36A1, PPP1R1C, H2AC8, EPHX2, BHLHE23, DEFA9P, CBX5, RPS29P13, PTCRA, CEP128, H2BC12L, KRTAP11-1, H3C2, GAS7,
H1-4, PCNPP4, AFF2, AXIN2, TRIM24, MCHR1, MSI2, GRAP2, TRAJ11, SMARCA4, IRS1, LEF1, KLF13, H2AC14, TERT, OPALIN, SLC7A3, CD8B2, RP1-32I10.11, PDSS1, AC006960.5, TRAJ49, TRAJ14, TRBV6-7, RP11-505O17.1,
PPATP2, CNTNAP2, H2BC13, GPRASP3P1, BCL9, SH3GL3, H2AC16, RP11-46D6.5, CD3G, OR10R1P, H3C8, SOX4, RP11-14N4.1, H4C1, IGLV3-2, TRAJ40, IGHVIII-44, NEIL3, IGHVIII-11-1, CAMK1D, SRY, H2AC7, RUNX1, ARID2, CYP26B1,
RP11-534P19.1, RFPL4AP5, SMPD3, RP11-134G8.2, H2BC9, EI24P2, H4C11, CCR12P, IKZF2, RPL7P45, TRAJ13, CCL25, TRBV8-2, HDAC7, TRBV3-2, CIB2, HOMER2P2, KANSL1L, RP11-618K16.4, NCOA6, RP11-305F5.2, KIAA1549, ZMYM3, DEFB110, H2AC19,
MPO, CFC1, H2BC4, HMGB1P32, RP4-633H17.2, LCE1D, PPM1A, ITPR2, H2BC5, AE000661.36, RP11-271K11.6, NDUFA12P1, H3C3, TCF7, RP11-518K17.4, MKI67, OR10T2, NCOA1, LETM1, ETV6, SP1, GAB2, H2BC6, TMEM207, H1-2,
H4C14, H4C4, H3C10, EPHB6, TRAJ20, SSTR3, LYST, FOXN1, FOXO6, RP11-456A14.1, RP11-600G3.1, ROBO2P1, U66059.29, RP11-311H10.7, TRAJ28, TRBV1, PRSS16, AC074375.1, TNRC6C, CTCF, IGHVII-26-2, H3C7, TRIM77BP, DAPK1, H2BC17,
RP1-37N7.5, RPS26P30, TRAJ55, HIPK1, ST8SIA2, IL36A, GXYLT2, BRWD3, H2BC21, HLA-N, RP5-859I17.3, OR11K2P, TBATA, PGBD4P1, GAS2L1P1, TRRAP, RP11-524C21.1, POU2F1, ANKRD17, ABCF2P2, RP11-114N19.5, OR10K2, TRAJ45, MAPK4, ADGRB2,
RP11-758M4.3, PTPRS, CCDC171, RP11-126O22.8, LZTFL1, MBD5, AOX3P, JPH1, ESYT3, RPS3AP17, SBK1, SH2D7, SLIT1, OFD1P7Y, ZNF280D, CAMK4, AL355480.1, BAHCC1, OR10T1P, TRBV12-5, RP11-496B10.1, PRPF8, ADA, RHOT1P2, USP17L24,
USP17L25, USP17L26, TRAJ38, MYB, ABI2, NUCB2, NEFMP1, RMND5A, MDM4, RP1-34B20.21, H2BC3, ZNF70P1, CDH23, SSU72L3, TRAJ60, TRAJ33, IGHVII-15-1, UBE4B, RP11-571E6.4, H1-3, IGHVII-33-1, RP11-382N13.4, AL691477.1, SHANK1, RPS29P20,
H3C12, RP11-249L21.2, TRAJ12, RP11-2L13.1, OR7E99P, TRAV31, FOXK1, EXOGP1, TRAJ7, NDUFB1P1, RPS17P11, IGHVII-43-1D, RNASEH2B, PELI2, H2AC11, ADGRG2, RP3-521E19.3, PEX5, RP11-126O22.2, CIPC, PRTN3, NMNAT1P1, RP11-432M8.11, EPX, THEMIS
